IL33 (Homo sapiens): relations recorded in curated interaction databases

IL33 interacts with CASP1 (IntAct/DIP/BioGRID) [PMID 16286016, 19439663]; CRMP1 (IntAct/HPRD) [PMID 16169070]; GALM (BioGRID) [PMID 33961781]; GLIS2 (IntAct) [PMID 33179750]; H2AC11 (IntAct) [PMID 18688256]; H2AC13 (IntAct) [PMID 18688256]; H2AC15 (IntAct) [PMID 18688256]; H2AC16 (IntAct) [PMID 18688256]; H2AC17 (IntAct) [PMID 18688256]; H2AC18 (BioGRID) [PMID 18688256]; H2AC19 (BioGRID) [PMID 18688256]; H2BC10 (IntAct) [PMID 18688256]; H2BC21 (BioGRID) [PMID 18688256]; H2BC4 (IntAct) [PMID 18688256]; H2BC6 (IntAct) [PMID 18688256]; H2BC7 (IntAct) [PMID 18688256]; H2BC8 (IntAct) [PMID 18688256]; HHEX (IntAct) [PMID 33179750]; IL1RL1 (IntAct/DIP/BioGRID/HPRD) [PMID 16286016, 19439663, 19559631]; IRX5 (IntAct) [PMID 33179750]; IRX6 (IntAct) [PMID 33179750]; NR1I2 (IntAct) [PMID 33179750]; NR2F2 (IntAct) [PMID 33179750]; NR2F6 (IntAct) [PMID 33179750]; RXRG (IntAct) [PMID 33179750].
IL33 interacts with SPI1 (IntAct) [PMID 33179750]; USP17L2 (BioGRID) [PMID 26610488]; USP21 (BioGRID) [PMID 25197364]; XPO1 (BioGRID) [PMID 26673895]; ZIC3 (IntAct) [PMID 33179750]; ZNF524 (IntAct) [PMID 33179750]; ZNF710 (IntAct) [PMID 33179750].